# regulation of synapse assembly (GO:0051963)

Organism: Caenorhabditis elegans
Source: WormEnrichr library GO Biological Process GeneRIF Predicted zscore
Set type: genes predicted for the term from their co-expression with genes already linked to it

Genes (200):
lin-2, zfh-2, kvs-3, ptl-1, madd-2, tpa-1, Y43F8C.3, clip-1, miz-1, mapk-15, rab-3, ubc-17, ZK265.7, lgc-39, unc-31, Y39G10AR.11, cla-1, apa-2, ZK287.1, Y54G2A.26, cdka-1, sad-1, prhg-1, unc-13, gbb-1,
max-1, spc-1, fmil-1, ddr-2, M03C11.1, cha-1, stn-1, seb-3, ptp-1, unc-14, daf-19, C29H12.6, rgs-6, tba-5, unc-7, zfp-1, jip-1, unc-80, unc-9, shn-1, T28D6.4, unc-2, unc-44, pitp-1, che-12,
Y64G10A.7, ctbp-1, jac-1, bam-2, unc-36, unc-104, C35E7.4, che-3, klc-2, F07A5.4, grk-2, cest-19, lev-10, lrch-1, cdh-9, unc-64, C03H5.6, F28E10.1, dgk-3, DH11.5, ncam-1, abts-3, daf-3, ilcr-1, rbf-1,
gar-2, nhr-1, C14A11.2, unc-53, exc-7, gfrl-1, W03G11.4, nrx-1, twk-2, W05H12.1, arcp-1, unc-1, qui-1, ccb-1, rimb-1, lge-1, fmi-1, tbc-16, nlr-1, nep-21, lin-14, jph-1, rpy-1, attf-4, lin-59,
plc-1, cpna-5, gpa-7, ceh-24, egl-10, F32B5.7, gpb-1, zag-1, K05F1.6, mig-39, unc-18, rpm-1, sipa-1, hlb-1, inx-1, cfi-1, glc-3, H11E01.3, aex-3, egl-2, unc-86, egl-30, bug-1, K09F5.6, lad-2,
plx-2, cdh-1, cmk-1, rig-3, Y9C2UA.1, madd-4, frm-3, trp-2, unc-79, rhgf-1, zoo-1, mfsd-6, pag-3, syd-1, rig-1, cutl-26, dgk-1, tmc-1, nep-11, egl-19, lim-4, aat-3, marc-5, Y73F8A.5, H10E21.5,
rrc-1, ptp-3, tag-278, F54C8.6, ckr-2, unc-51, frm-8, B0198.3, atgp-1, F25F8.1, scd-1, olrn-1, acy-1, syg-2, sup-37, unc-73, hif-1, cls-3, F54E4.3, dyn-1, unc-70, jnk-1, ida-1, gogo-1, F53C3.5,
F47G4.4, pde-1, dep-1, unc-10, hda-4, che-2, Y97E10AR.1, sul-2, twk-39, unc-41, unc-103, F54G2.1, daf-5, ceh-17, syg-1, trk-1, F10E7.9, ldb-1, dmsr-8, sma-9, nrsn-1, mpz-1, magi-1, slo-1, dop-5
